Organism: Aspergillus nidulans FGSC A4
Source: Gene Ontology annotations
Aspect: molecular function
Evidence codes: IBA biological aspect of ancestor; IEA electronic annotation; ISS sequence or structural similarity

Genes annotated directly (3):
- akr1 (putative aldehyde reductase (AKR1)): enables, IEA
- ANIA_03541 (ankyrin repeat domain-containing protein): enables, IEA
- erf2 (palmitoyltransferase ERF2): enables, IBA; IEA; ISS

Genes annotated directly: enables, IBA; IEA (4):
- pfa3
- pfa4 (palmitoyltransferase pfa4)
- pfa5
- swf1

GO term: protein-cysteine S-palmitoyltransferase activity
Catalysis of the transfer of a palmitoyl (systematic name, hexadecanoyl) group to a sulfur atom on the cysteine of a protein molecule, in the reaction hexadecanoyl-CoA + L-cysteinyl-[protein] = CoA + S-hexadecanoyl-L-cysteinyl-[protein].
Identifier: GO:0019706
Parent terms: is a palmitoyltransferase activity; is a protein-cysteine S-acyltransferase activity
